Kinase: TXK (TXK tyrosine kinase)
Species: Homo sapiens
Database: KEA3, ARCHS4.coexp library
Content: genes co-expressed with the kinase across public RNA-seq samples

Co-expressed genes (300):
PTPN22 FGD3 IL16 NCR2 SH2D1A PRKY RNF168 MR1 TAPBPL LEF1 LCP2 PRKCH UCP2 GIMAP6 APBB1IP KLRC1 SIRPG PYHIN1 SEPTIN6 RORC LTB CYTH1 RASA2 RASAL3 NCR3
PTGDR TMC8 PLAC8 CTSW LAT KIR2DL4 KRT86 LCK NKG7 TRABD2A KLRF1 LPXN BCAS4 TESPA1 ACTBP6 ARHGAP9 STK4 BIN2 SASH3 GMFG KLRD1 KLF2 KLRK1 GZMK ENTPD1
GPR65 EVL IGLVV-58 GZMM HLA-E RPS14P8 TAS2R40 ZAP70 SP110 HSH2D GIMAP8 ERN1 ARHGEF1 AMFR SIGIRR TRAJ19 TNFSF13B PIM2 IL18R1 CASP4 FLT3LG TNFAIP3 RNF166 EEF1A1P14 FOS
DOK2 RIPOR2 GIMAP1-GIMAP5 RBL2 KLRC4 HCST IPCEF1 CD5 CSK GPR174 GIMAP2 CARD11 P2RY8 DOCK2 NLRP1 IKZF1 MEFV RAB37 JAML RPL3P2 CCR6 ARHGAP45 PTPRCAP MGAT4A SELPLG
ARHGAP30 CXCR4 FCMR GIMAP5 MBNL1 CD2 IL23R RASGRP1 CD27 ICAM2 PAG1 LST1 GIMAP1 LIMD2 NEK8 MCTP2 THEMIS SLA2 SENP3-EIF4A1 CLEC2D APOBEC3G TRBC1 IL2RB OSTF1 TCF7
SIGLEC7 ICOS PSTPIP1 ARHGDIB GPR183 GVINP1 SLFN5 SLA RESF1 DOCK10 CD3D CD6 ELF1 ARHGEF3 KLRB1 MAT2B B2M SKAP1 DENND1C PRF1 ARHGAP25 CD300LF FYB1 IL10RA SLFN12L
ADCY7 PTPN7 SPOCK2 TAP1 GPSM3 ACAP1 PSMB9 LSP1 BTN3A1 SFI1 TRAF3IP3 SNX20 ITK IL7R ETS1 LCP1 ATM PTPRC PARP8 RHOH TMSB4X IL2RG RNF125 TNFSF11 CCDC88C
RASSF5 RAP1B NDUFA5P7 ITGA4 SEPTIN1 ANKRD44 TMIGD2 KLRC3 RAC2 CD53 HELB AKNA CRLF3 SEMA4D SH2D1B ZFP36 LY9 SPN DENND2D CD28 SCML4 RASGRP2 IL27RA NLRC5 KLRC4-KLRK1
APOBEC3D SP100 KLRF2 PARVG CYTIP STAP1 IL32 E2F3P1 MFNG SLC25A45 TSC22D3 TBC1D10C SRSF5 TBXA2R DEF6 ZNF101 FYN CD37 GPR155 STXBP2 ARHGAP15 PXT1 ERAP2 GNLY EEF1A1P22
STK17B CASP8 WIPF1 PIK3IP1 PIK3CD CARD8 RCSD1 ANAPC16 BTN3A3 RAPGEF6 APOOL DAZAP2 PBXIP1 FLI1 CD3E GIMAP7 EVI2B SP140L PCED1B TNFRSF18 TRBC2 NLRC3 FXYD5 USHBP1 CYLD
CD96 PSD4 CDC42SE2 NFKBIA DUSP1 TRIM22 TMC6 RSRP1 RASA3 TNFRSF25 STK10 AOAH CCDC88B RPS27AP14 CCND3 TRGC1 DOCK8 HCLS1 CORO1A ZNF688 CD247 SLAMF6 FNBP4 SYTL1 IRF1
TXNIP PKD1L2 TRDC TRIM38 ITGAL SUN2 SPATA4 TRAC INPP5D GIMAP4 OXNAD1 BTG1 CD7 DDX5 SELL IL4I1 SSH2 IL12RB1 RBM22P2 CD52 KCNA3 PVRIG CDC14A CLEC2B GPRIN3
